Organism: Mus musculus
Source: Gene Ontology annotations
Aspect: biological process
Evidence codes: IMP mutant phenotype; TAS traceable author statement

Genes annotated directly (6):
- Polb (polymerase (DNA directed), beta): acts upstream of or within, IMP PMID:24388753
- Ncaph (non-SMC condensin I complex, subunit H): involved in, IMP (part of B cell differentiation; part of cell development; occurs in pro-B cell) PMID:23531880
- Smc2 (structural maintenance of chromosomes 2): involved in, IMP (part of B cell differentiation; part of cell development; occurs in pro-B cell) PMID:23531880
- Yy1 (YY1 transcription factor): involved in, IMP (part of B cell differentiation; part of cell development; occurs in pro-B cell) PMID:23531880
- Ezh2 (enhancer of zeste 2 polycomb repressive complex 2 subunit): involved in, TAS (part of B cell differentiation; part of cell development; occurs in pro-B cell) PMID:23531880
- Smc4 (structural maintenance of chromosomes 4): involved in, IMP (part of B cell differentiation; part of cell development; occurs in pro-B cell) PMID:23531880

GO term: immunoglobulin heavy chain V-D-J recombination
The process in which immunoglobulin heavy chain V, D, and J gene segments are recombined within a single locus utilizing the conserved heptamer and nonomer recombination signal sequences (RSS).
Identifier: GO:0071707
Synonyms: immunoglobulin V-D-J joining
Parent terms: is a immunoglobulin V(D)J recombination
